Organism: Gallus gallus
Source: Gene Ontology annotations
Aspect: biological process
Evidence codes: IBA biological aspect of ancestor; IEA electronic annotation; IMP mutant phenotype

Genes annotated directly (2):
- NBEA (neurobeachin): involved in, IBA; IEA
- CDH2 (cadherin 2): involved in, IMP PMID:29760652

Genes annotated directly: involved in, IEA (15):
- AGRN (agrin)
- APP (amyloid beta precursor protein)
- C1QA (complement C1q A chain)
- CBLN1 (cerebellin 1 precursor)
- CBLN2 (cerebellin 2 precursor)
- CD2AP (CD2 associated protein)
- CHRD (chordin)
- GPHN (gephyrin)
- LMX1A (LIM homeobox transcription factor 1, alpha)
- LRP4 (LDL receptor related protein 4)
- PSEN1 (presenilin 1)
- PTPRD (protein tyrosine phosphatase, receptor type D)
- PTPRS (protein tyrosine phosphatase, receptor type S)
- SEMA3E (semaphorin 3E)
- SLC1A1 (solute carrier family 1 member 1)

Genes annotated directly: involved in, IBA (18):
- A0A8V0X654
- ANK3 (ankyrin 3)
- CNTN4 (contactin 4)
- CNTN6 (contactin 6)
- DRP2 (dystrophin related protein 2)
- HMCN1 (hemicentin 1)
- MDGA1 (MAM domain containing glycosylphosphatidylinositol anchor 1)
- PALLD (palladin, cytoskeletal associated protein)
- PPFIA1 (PTPRF interacting protein alpha 1)
- PPFIA2 (PTPRF interacting protein alpha 2)
- PPFIA4 (PTPRF interacting protein alpha 4)
- PTK7 (protein tyrosine kinase 7 (inactive))
- ROBO1 (roundabout guidance receptor 1)
- SHANK2 (SH3 and multiple ankyrin repeat domains 2)
- SHANK3 (SH3 and multiple ankyrin repeat domains 3)
- SNCB (synuclein beta)
- SNCG (synuclein gamma)
- SYN2 (synapsin II)

Further genes annotated to more specific terms (152):
CAP1, FGF13, NRXN3, GABRA1, SDK1, DLGAP4, DOK7, RELN, NLGN1, SYBU, CNKSR2, SRGAP2, SRCIN1, NEFH, PRICKLE1, PDZRN3, EPHA4, CDH9, CNTNAP1, A0A8V0X3V8, PLXNA2, C1QL1, GABRB3, CTBP2, RIMS3,
CDC42, MUSK, EFHC2, NRXN1, CDH6, FLRT3, DLG2, DIXDC1, DLG1, RIMS1, ZDHHC2, GPC4, ADAM10, PLXNB3, CDH10, ERC1, NEFL, DBNL, SLITRK5, MYH10, PLXNA1, FBXO45, DVL1, SPTBN2, SPTB,
SPARCL1, NCAM1, DLG3, INSYN1, LAMA5, LOC107054133, DSCAM, PFN2, CDH1, CBLN3, EPHB1, SEZ6, CTTN, XKR8, ERC2, NEDD4L, LRRK2, NEDD4, MAP2K1, SDK2, WASF2, RAPSN, GABRE, ERBB3, ACTG1,
EPHB3, TENM1, NTNG1, FILIP1, DNAJA3, LGI2, LGMN, ZDHHC12, CSMD2, C1QL2, KIRREL3, ELFN2, DLG5, ZNF365, C1QTNF3, DBN1, CADM1, PPFIBP1, RIMS2, RIMS4, UTRN, GABRA5, GABRA6, DLGAP3, MYO9A,
SEZ6L, HAPLN4, SORT1, PLXNB2, LRRC4C, GABRA3, EFNA5, C1QL3, EPHB2, ACTB, A0A8V0Z6U3, LOC107056280, GABRA4, LOC121106448, A0A8V0ZX27, NLGN3, PALM, TENM2, PPFIBP2, GABRG1, VSIG10, PLXND1, WASF3, KY, GABRG2,
PCDH17, CNTN2, A0A8V0ZNK1, LHFPL4, DSCAML1, RAP1B, IL1RAP, PICK1, PLXNA4, SLITRK1, BSN, ADGRL3, NLGN4, EGFLAM, TLN2, ELFN1, RAF1, ERBB4, RAB7L1, ARHGAP39, PCLO, GRID2, LNX1, ACTG1L, ITGA3,
LRFN5, FARP1

GO term: synapse organization
A process that is carried out at the cellular level which results in the assembly, arrangement of constituent parts, or disassembly of a synapse, the junction between a neuron and a target (neuron, muscle, or secretory cell).
Identifier: GO:0050808
Synonyms: synapse organisation
Parent terms: is a cell junction organization
Child terms with annotated genes: synapse assembly (57); neuromuscular junction development (20); establishment of synaptic specificity at neuromuscular junction (1); synapse maturation (5); neurotransmitter-gated ion channel clustering (3); presynaptic membrane organization (2); synapse pruning (3); presynapse organization (9); postsynapse organization (51); maintenance of synapse structure (26); synaptic membrane adhesion (25); modification of synaptic structure (10); presynaptic active zone organization (10)
